Organism: Homo sapiens
Source: Human Phenotype Ontology gene annotations

Genes with this phenotype in their diseases (2):
- AGXT2 (alanine--glyoxylate aminotransferase 2): Beta-Aminoisobutyric Acid, Urinary Excretion of (OMIM:210100)
- IBA57 (iron-sulfur cluster assembly factor IBA57): multiple mitochondrial dysfunctions syndrome 3 (OMIM:615330, 1/1)

Phenotype: Beta-aminoisobutyric aciduria
An increased amount of beta-aminoisobutyric acid in the urine. Beta-aminoisobutyric acid is a non-protein amino acid originating from the catabolism of thymine and valine.
Identifier: HP:0032480
Parent terms: is a Increased urinary non-proteinogenic amino acid level
